Organism: Homo sapiens
Source: miEAA, NPInter mature

microRNAs (5):
hsa-miR-181d-5p hsa-miR-181a-3p hsa-miR-181b-5p hsa-miR-181c-3p hsa-miR-4262

microRNA set: GREB1L
